Organism: Homo sapiens
Source: Enrichr library TISSUES Experimental 2025
Set type: genes or proteins expressed in a tissue or cell type
Resource: https://tissues.jensenlab.org/Search

Genes (1038):
TRA2B, HSP90AB1, MLH1, DHX15, WNK1, CHAC2, AP2B1, NDUFA2, LYZ, SON, YPEL5, PCBP1, METTL9, RAP1B, KMT2E, XPO7, ATP5MC3, CDKN1B, H1-10, ARPC1A, CMC2, RGS10, AMMECR1, SARAF, ADIPOR1,
DCAF6, NONO, RPL34, PRR5, USP7, CDC27, PUF60, INO80B, COX7B, SMC4, PPP6R1, CYCS, BNIP3L, WASF2, NDUFV1, SLC30A1, CCT2, HNRNPU, TMEM59, SPCS1, NDUFS6, UBXN6, EEF2, TMOD1, FUS,
NRDC, RHAG, RPS25, MARCHF3, EIF4G1, SELENOK, UXT, ATG2A, ANXA7, RAPGEF2, ARHGEF2, USP15, ACTR10, NAP1L4, GUSB, ARF4, GNG5, CCNB1, ANK1, RBIS, HSD17B4, RING1, PTBP1, RRM2, SNRPB,
HSPA12B, TEX35, MCM5, TIMM8B, NME4, ENSA, DDX3X, SLC12A7, NAP1L1, PPP2R1A, NOP10, CAMK2N2, IFIT1B, FOXJ2, SUZ12, HMGB2, F8A3, CTSB, PRXL2B, HSP90AA1, SLC6A8, CHID1, P4HB, RPS3, RSF1,
ABCG2, MAT2B, UBE2L5, EIF3L, ATOSB, GMNN, GTF2I, ISCA1, CDIPT, GARS1, SNF8, H2AC21, PRDX1, IARS1, NCAPG, GSPT1, PPOX, CCNI, PCMTD2, TFDP2, RTRAF, RNF5, TRIP12, HBQ1, SLC11A2,
ASCC2, POLR1A, POLR2L, TP53BP2, NDEL1, ATP5F1B, RWDD1, GABARAP, ATP1B2, ETFA, HNRNPM, FAM149B1, PRC1, ALKBH5, LUC7L3, H2AX, RPL37, XK, KLHDC2, DHFR, PSMD2, EML6, NDUFC1, SLC25A3, PFN1,
COX7A2, CALM2, RO60, AKAP8L, SRSF3, RAB13, CCT5, PFKL, SPTA1, MTCH2, CCT3, TOMM20, CA2, TTBK1, ESD, EGFL8, F8A1, CCNL1, NAA50, MIMS2, COPS6, CCNDBP1, MINPP1, HNRNPA2B1, UFC1,
RPL22, NDUFC2, RPL35, SNRPF, CHST2, ASH2L, SERINC3, CNBP, UQCRFS1, USP14, SEC61B, MFN2, FHL2, UCP2, GUCD1, RPS5, PRICKLE1, SPATA9, CLIC1, USP1, SARS1, CLK3, FURIN, TSPO2, RPS13,
TERF2IP, COX17, EIF1, RPS15A, CAPZA2, MORF4L2, GYPC, RMDN3, EIF3D, TPX2, CENPU, RB1CC1, GFI1B, RAD23A, RAD21, NDUFS5, AFTPH, HMMR, ERH, JTB, DLGAP5, RPL8, COX6A1, TIMMDC1, AHSP,
ZWINT, LRRC59, ATP6V0C, GAPVD1, TFDP1, DHX9, FECH, ARPC5, LPIN2, TUBB6, SCPEP1, S100A5, RPL30, RAP1A, SUCO, ENY2, HMBS, PSMA1, SUB1, PPP2R5B, SNAPIN, RANGAP1, COX5A, RPS27L, HLTF,
PCNP, PRKAR2B, SEC61G, PSMB1, UBL5, EPB41L5, NFE2, TXNIP, EIF3K, UBC, MAP1LC3B, ATP5F1A, VBP1, NXF1, CLIC2, SLC4A1, RPL6, SLC25A39, RETREG3, CLCN3, KGD4, SERTAD2, ATP1B3, PSMD8, GINM1,
SEPTIN2, TRIM10, IGF2BP2, SOAT2, RHOA, NCEH1, SCAND3, TOP2A, DUSP12, RPS28, RPL36AL, TNS1, TMCC2, CCS, HADHA, CSNK2B, GADD45A, TMPO, NAT16, HEBP1, YWHAQ, MRFAP1, PSMD6, PSMC1, ZNF207,
BTBD6, MINDY4, PLCD3, ZFAND5, SOAT1, ALAS2, CARHSP1, RBM39, PSMA4, TAL1, STEAP3, PSME1, SNRPD3, SNX32, KAT2B, MYL12B, PAPOLA, WDR45, COX8A, UBE2V1, RPS26, PDZD9, SF3B5, NDUFB2, MAN2A2,
TXNRD1, EEF1D, AURKA, HSPA8, XPNPEP3, PSMC3, PTP4A2, ANKRD35, NUP210L, VPS28, LARP1, SBF2, BPHL, SNRPG, ATP5MF, PCLAF, PIP4K2A, OAT, GPX4, MCM3, KMT5C, RBBP7, SRSF2, GRINA, VDAC3,
SSR4, PMPCB, OTUD6B, RPS9, MFHAS1, NUCB2, ARL6IP4, MBOAT2, PTGES3, GADD45GIP1, PAGE3, RANBP1, RPL27, NUP88, EIF2S2, ABHD17A, ARL6IP1, EIF3G, BIRC2, SRSF4, SEC11A, MYL6B, ZC3H11A, RACK1, SAMM50,
MBNL1, STAU1, PSMD9, HBD, DDX1, ZMYND8, MTPN, HECTD4, SF3B1, SNRPA, KIF23, PSMD4, BTG3, NDUFA11, EIF3H, EIF3E, RAD23B, NDUFA1, CDC34, TXNL1, JUND, DCAF12, UBAC1, PJVK, WIPI2,
PHB2, SNCA, SLC1A5, LGALS3, GCLC, ATP5MJ, ISCA2, TALDO1, ST6GALNAC4, RRAGA, TM2D3, DCK, PRDX5, KIF20B, QARS1, MARF1, UBB, TACC3, NDUFB3, ADIPOR2, HNRNPK, AP2A1, LONP1, SRP9, SPCS2,
TMEM230, POLR1D, FAM50A, TSPAN13, AHSA1, PFKM, SSRP1, AGPAT1, HNRNPC, RIOK3, UBE2D3, SLC22A4, DDB1, AARS2, GDE1, CYB5R3, LAMTOR1, DNAAF3, RPL4, ECM2, AFF1, VPS26A, LDHD, TRIR, SLC40A1,
POLR2F, HSPA5, PPA2, SLC66A2, VCP, EPB42, FTH1, OPTN, AARS1, GLYAT, RNASEH2A, ATP6V1D, SLC43A3, ADD2, BSDC1, COX7A2L, KEL, ATP5PD, NUF2, WDR26, DDX5, COX6B1, TMEM9B, RPL23, DPM2,
BSG, CMAS, GRTP1, RPL39, TXNL4A, STOM, HEMGN, TAC4, SNU13, TUBA4A, GGACT, XRCC5, DCAF11, SSB, ELOB, GIT1, RBM38, GTF2A2, NUDT1, RPL36A, UBA52, TFRC, FBXO7, AGAP3, PSMF1,
HSPD1, DDX17, TRIM58, COMMD3, MCM6, GMPS, ATG3, GYPE, TFR2, ATP5MK, DNAJC5, MRPL57, ATP6V1F, RAB6C, COX5B, NEDD8, MTIF3, LYL1, NUSAP1, CKS2, PITHD1, FAM117A, RPS16, RPS3A, SNX22,
RNF10, U2AF1, SLC7A1, CCNE1, SUMO2, IER5, FEN1, MKNK2, NCAPG2, EIF4B, FDFT1, RAP2A, RRM1, KIAA0232, EIF2AK1, ARHGAP45, CREG1, MYH10, HIGD1A, VDAC2, PPME1, ARGLU1, DMTN, KLF1, LRRCC1,
KPNA2, CPOX, AP1B1, SLC25A5, SLC2A1, MICAL2, ALAD, SERINC1, ISCU, DNMT1, RPS15, RAD9A, PDZK1IP1, RAB1B, TSG101, LSM1, CD47, CCT6A, EIF4A2, HAGH, TYMS, YWHAH, UBE2S, LENG1, SET,
DDAH2, PSMC6, RSAD2, RPL37A, POMP, CCT8, USP48, GHITM, HDAC2, PRDX2, BAG1, PPM1A, ATP5IF1, ERC2, GSTO1, SERBP1, PSMD14, SEC14L1, DDX39A, METAP2, NDUFV2, DEK, ST13, RNF11, ACADVL,
ILF3, ARPC2, RPS23, UBE2O, PSMB2, CREB3L3, ATP5PO, ANAPC11, VTA1, CARM1, NDUFB1, APEX1, MYO18B, CMPK1, EMC3, CDK1, RXRA, DYNLL1, RPL5, NPRL3, ABCB10, MMD, CBX3, CKS1B, KCNN4,
GPBP1L1, FAM133A, H2AZ2, MRPL23, HMGA1, HNRNPD, SFTPA2, SRSF1, FBL, LSMEM2, EIF4H, REXO2, CMPK2, NGRN, CAPNS1, PCBP2, COXFA4, MMADHC, AP2M1, CALCOCO1, VPS4A, RPLP1, TENT5C, GATA1, RPS29,
SOD1, RPL19, RPLP2, AP2S1, RPS14, SLC6A17, NDUFB8, RMND5A, CTSL, CKAP2, SARNP, TOMM7, PDCD10, RAD52, SIAH2, CHPT1, MARK3, CCT4, LMO2, MRC2, BPGM, S100A8, PFDN5, PSMB3, UBE2F,
IDH2, NOP56, MED10, TOMM40, LRP10, GNL1, PPT2, GLO1, EEF1B2, PGRMC2, VPS52, RPS27A, ELOVL1, CD99, CAPRIN2, RNF187, PCMT1, MYL6, COX6C, DTL, MYO10, SLC3A2, ARPC3, CALM3, MCCD1,
IL18BP, RPL35A, GDI2, UQCRB, HNRNPH3, RPL9, GMPR, SNRNP200, ROMO1, EIF3F, BRD4, EWSR1, RPIA, ESRRA, NSD2, ARV1, TIMM21, SMPD4, NPM1, RPS4X, RPL28, HNRNPH2, CS, COPS5, H3-3B,
TPT1, UBE2C, PLEKHA7, DCTN3, SMDT1, RPS18, VRK1, SLC25A38, RBFOX2, ATP5F1D, B2M, ATP6AP2, SUPT16H, USP9X, SACK1D, H3-5, PPA1, RPL14, MGST3, TSPAN5, CLDN15, CWC22, ATP5PF, BTG2, FBXO9,
PRPS1L1, UBA1, ZFAND2B, HNRNPH1, NUCKS1, SEPTIN7, CDCA4, MARCHF8, GLRX5, UROD, RPS7, ILK, ZNF28, CTCF, HAX1, ZFAND6, CCND3, CRLF3, WDR13, BABAM1, SELENBP1, DUT, GCLM, YWHAE, H2AZ1,
SUCLG1, NDUFB10, BUD31, PNRC1, CUL4A, HMGN1, GABARAPL2, TUBG1, USP12, WBP2, TSPO, OAZ1, UBA2, CD36, STRADB, MAPK1IP1L, ERP29, YY1, MAEA, NDUFB9, PPP6R3, RFC4, NCOA4, ATP5PB, ATP7A,
SLIRP, MIGA2, RACGAP1, RPL32, FAU, SUMO1, RPA3, LEPROT, RPL10A, SF3B6, NOP53, BLOC1S1, HSP90B1, EIF1B, HAT1, CKAP5, MYL12A, VPS51, CDC25B, ZMAT2, NDFIP1, GLUL, CBX7, UHMK1, NUDT4,
CDC20, SRI, KARS1, EIF5AL1, STK26, R3HDM4, TMSB4X, MCM7, PRAM1, SNRPD2, UQCRQ, NARS1, KCMF1, YBX1, UROS, HNRNPAB, WNT3A, KIAA1143, UQCRH, LBR, RSPH10B, SLC7A5, XRCC6, UQCRC1, PPP1R15A,
WDR83OS, AK1, PSMD1, RGCC, CTSE, TFPT, UQCR10, HEXIM1, EIF3I, SH3GL1, BCL2L1, ATF4, S100A4, SLC43A1, MXI1, UBE2T, MTCH1, MAP1LC3B2, GAREM2, TMT1A, SRSF5, EIF4A1, TAX1BP1, TMA7, TCEA1,
CD59, PPP1CC, YIPF6, NDUFB6, RPS8, HINT1, FRYL, ANP32E, ANP32B, CCNB2, PNPLA6, SAP18, NDUFB11, SDCBP, ITM2B, FOXO3, RPL27A, ACTR1A, GANAB, RPS24, ACD, DCUN1D1, MPC2, RAB10, COPB2,
AQP3, MYBL2, COX4I1, RAB6A, PSMC5, PRICKLE4, LSM3, PPP2CA, DDX55, STAG2, MORF4L1, LXN, RAN, EIF4A3, HNRNPR, RHCE, ARL6IP5, FGFR1OP2, RPN2, PSMB4, ZNF146, CRAT, NASP, NSRP1, OCIAD1,
EIF3CL, SLC20A1, PICALM, POGZ, ELAVL1, SLC25A21, WDR82, SLBP, CTNNAL1, CIAO2A, SPINT2, TRAK2, ID2, ACSL6, TMED9, HADHB, SRRM2, SNRNP25, OVOL3, CELF1, SKP1, AUP1, ATP6V0D1, MACROH2A1, DYNLRB1,
PRDX3, NDUFAB1, ATG4A, PSMB6, RPL18A, LAMTOR5, ZNF786, COPS3, SNW1, TMBIM6, SLC25A37, NUP50, PSMG2, RSRP1, RPL11, TIAL1, BLVRB, HPRT1, LOXL3, PNKD, PSMA6, TESC, PDCD6IP, EIF4G2, RPS6,
SUGT1, NDUFA12, RPS21, OLA1, RAB23, RPLP0, TMEM63B, DNAJA1, ASPM, ACTN1, UBE2E3, H1-0, SLC25A6, LRRC8A, HBZ, TINAGL1, HNRNPA3, SH3BGRL, PPY, PARK7, RPS19, RCL1, RPS11, EIF5, ARF1,
ADD1, ATP5F1E, CLTC, PSMB7, SF3B2, YPEL1, TRIM28, BAG6, RSRC2, HNRNPUL1, TMEM14B, PSMC2, ISG20, ACTR3, NDUFB4, RANBP10, PCNA, RNPS1, CA1, EDF1, SLC25A18, CIMIP2A, GUK1, TBCA, SRP14,
FBXO34, MAP2K3, RPL18, NAPSA, CDKN3, PTTG1IP, PCCB, NSA2, SEC62, YBX3, NDUFS2, MKRN1, TOP1

Set: ERYTHROID CELL
